Organism: Rattus norvegicus
Source: Gene Ontology annotations
Aspect: biological process
Evidence codes: ISO sequence orthology; ISS sequence or structural similarity

Genes annotated directly (3):
- Ubr4 (ubiquitin protein ligase E3 component n-recognin 4): involved in, ISS; ISO
- Ubr5 (ubiquitin protein ligase E3 component n-recognin 5): involved in, ISS; ISO
- Rnf126 (ring finger protein 126): involved in, ISO

GO term: cytoplasm protein quality control by the ubiquitin-proteasome system
The chemical reactions and pathways resulting in the breakdown of misfolded proteins in the cytoplasm, which are targeted to cytoplasmic proteasomes for degradation.
Identifier: GO:0071629
Synonyms: cytoplasm-associated proteasomal ubiquitin-dependent protein breakdown; cytoplasm-associated proteasomal ubiquitin-dependent protein catabolism; cytoplasm-associated proteasomal ubiquitin-dependent protein degradation; ubiquitin-dependent catabolism of misfolded proteins by cytoplasm-associated proteasome
Parent terms: is a proteasome-mediated ubiquitin-dependent protein catabolic process; is a cytoplasm protein quality control; part of cellular response to misfolded protein
